Gene set: GOBP_AUTOPHAGOSOME_LYSOSOME_FUSION
Species: Homo sapiens
Database: MSigDB 2026.2.Hs, GO biological process
Description: autophagosome-lysosome fusion
Exact source: GO:0061909

Members (22):
ARL8B, ATP13A2, C9orf72, CLN3, EPG5, PIP4K2A, PIP4K2B, PLEKHM1, RAB2A, RAB39A, RUBCNL, STX17, TOM1, VPS11, VPS16, VPS18, VPS33A, VPS39, VPS41, YKT6, ZNRF1, ZNRF2
